# TAP1 binding

Organism: Canis lupus familiaris
Source: Gene Ontology annotations
Aspect: molecular function
Evidence codes: IEA electronic annotation

Binding to the TAP1 subunit of TAP (transporter associated with antigen processing) protein.

Genes annotated directly (1):
- TAP2 (transporter 2, ATP binding cassette subfamily B member): enables, IEA

Identifier: GO:0046978
Parent terms: is a TAP binding
